STIM2 (Homo sapiens): relations recorded in MSigDB transcription factor motif sets

STIM2 has its expression controlled by EBF2; FOXO4; HSF1; HSF2; LEF1; NRF1; OR5I1; SP1; STAT4; ZEB1.